Organism: Candida albicans SC5314
Source: Gene Ontology annotations
Aspect: molecular function
Evidence codes: IBA biological aspect of ancestor; IEA electronic annotation

Genes annotated directly (1):
- ADE13 (adenylosuccinase): enables, IEA; IBA

GO term: (S)-2-(5-amino-1-(5-phospho-D-ribosyl)imidazole-4-carboxamido) succinate lyase (fumarate-forming) activity
Catalysis of the reaction: (S)-2-(5-amino-1-(5-phospho-D-ribosyl)imidazole-4-carboxamido)succinate = fumarate + 5-amino-1-(5-phospho-D-ribosyl)imidazole-4-carboxamide.
Identifier: GO:0070626
Parent terms: is a amidine-lyase activity
